Organism: Caenorhabditis elegans
Source: WormEnrichr library GO Biological Process AutoRIF Predicted zscore
Set type: genes predicted for the term from their co-expression with genes already linked to it

Genes (200):
aakg-1, ace-3, acy-1, aex-3, anc-1, apl-1, ark-1, avr-14, bam-2, bug-1, C04E7.3, C04F12.8, C14B4.2, C34B4.4, C36E6.2, C53C7.5, camt-1, catp-1, cbp-1, cca-1, cdc-50.B, cdgs-1, ced-5, che-3, cla-1,
clik-1, clip-1, crh-1, crtc-1, csnk-1, cyld-1, daf-1, daf-16, daf-2, dip-2, dkf-2, dlk-1, dsh-1, dyc-1, eat-16, egl-15, egl-19, egl-27, egl-8, ehs-1, F26F12.3, F28C1.3, F39C12.1, F47G9.4, F49E2.5,
F53A10.2, F55D12.5, F57A8.1, fkh-9, fln-2, fnip-2, frl-1, frm-1, frm-3, frm-7, gar-3, gcy-34, gid-2, gld-2, grk-1, hda-4, hmr-1, hsf-1, inx-1, ipla-2, ipp-5, ist-1, jph-1, K05F1.6, K09F5.6,
kin-4, kola-1, lec-2, let-526, lin-59, lst-2, lst-6, M01B12.4, M02E1.1, M117.1, magu-2, mask-1, math-41, mca-2, mef-2, mig-22, mig-38, miz-1, mlc-3, mlk-1, mpk-1, mpz-1, mvk-1, myo-6, nac-3,
nca-2, nhl-2, nhl-3, nhr-1, nhr-117, nhr-19, nhr-31, nhr-88, nhr-97, nlg-1, nnt-1, obr-3, pac-1, pdzd-8, pef-1, pkc-1, pkc-2, plc-1, plc-3, plx-1, pph-1, pqn-18, pqn-20, pqn-41, pqn-62,
pqn-89, ptb-1, ptp-4A2, pxf-1, R02F11.3, R04E5.8, R06A10.4, R06A10.5, rab-7, rabx-5, rbc-1, rbc-2, rga-5, rgs-6, rhgf-3, ric-7, rig-3, rom-4, rpm-1, rsbp-1, rund-1, sax-7, scpl-1, sem-4, sma-9,
smp-1, snf-11, sos-1, spat-2, spsb-1, spv-1, sqst-2, svh-2, svop-1, T05F1.11, T13H5.1, T18D3.6, T22F7.1, T23F2.2, T28B11.1, tex-2, tfbm-1, tftc-1, tol-1, tps-1, trpp-8, trx-1, tsp-15, twk-18, unc-103,
unc-13, unc-16, unc-26, unc-34, unc-41, unc-68, unc-70, unc-73, unc-87, unc-96, vha-3, vha-8, W05F2.4, W06H8.6, wdfy-3, wnk-1, Y22D7AR.6, Y42A5A.1, Y47A7.2, Y47H9C.14, Y50D7A.8, Y54G2A.11, Y54G2A.26, ZC190.7, zfp-1

Gene set: positive regulation of ovulation (GO:0060279)
